cyclic-nucleotide phosphodiesterase activity
Saccharomyces cerevisiae S288C, Gene Ontology annotations

Catalysis of the reaction: a nucleoside cyclic phosphate + H2O = a nucleoside phosphate.

Identifier: GO:0004112
Parent terms: is a phosphoric diester hydrolase activity
Child terms with annotated genes: 2',3'-cyclic-nucleotide 3'-phosphodiesterase activity (2); 3',5'-cyclic-nucleotide phosphodiesterase activity (2); 2',3'-cyclic-nucleotide 2'-phosphodiesterase activity (1)
Aspect: molecular function
Evidence codes: IEA electronic annotation

Genes annotated directly (1):
- CPD1 (2',3'-cyclic-nucleotide 3'-phosphodiesterase): enables, IEA

Further genes annotated to more specific terms (4):
PDE1, PDE2, TRL1, USB1
